Organism: Danio rerio
Source: FishEnrichr library GO Biological Process 2018
Set type: genes annotated to a Gene Ontology biological process

Genes (10):
- polr3k (polymerase (RNA) III (DNA directed) polypeptide K)
- tfec (transcription factor EC)
- tp53 (tumor protein p53)
- kitlgb (kit ligand b)
- ube2ib (ubiquitin-conjugating enzyme E2Ib)
- sae1 (SUMO1 activating enzyme subunit 1)
- crcp (CGRP receptor component)
- ubap2l (ubiquitin associated protein 2-like)
- dnmt3bb
- polr3h (polymerase (RNA) III (DNA directed) polypeptide H)

Gene set: hematopoietic stem cell homeostasis (GO:0061484)
